PPP2R3C (Homo sapiens): relations recorded in curated interaction databases

PPP2R3C interacts with CCDC146 (IntAct/BioGRID) [PMID 32296183]; CCDC33 (IntAct/BioGRID) [PMID 21516116, 25416956]; CCDC77 (IntAct/BioGRID) [PMID 26496610]; CEP128 (IntAct/BioGRID) [PMID 26638075]; CEP131 (IntAct/BioGRID) [PMID 26496610]; CEP19 (IntAct/BioGRID) [PMID 26638075, 33961781]; CEP350 (IntAct/BioGRID) [PMID 26496610, 35271311]; CEP43 (IntAct/BioGRID) [PMID 26186194, 26496610, 26638075, 28514442, 33961781]; CEP63 (IntAct) [PMID 35709258]; CEP72 (IntAct/BioGRID) [PMID 26496610]; CMTM5 (IntAct/BioGRID) [PMID 25416956]; DYNC1H1 (IntAct/BioGRID) [PMID 26496610]; DYNC2H1 (IntAct/BioGRID) [PMID 26496610]; ENKD1 (IntAct/BioGRID) [PMID 32296183]; FAM161A (IntAct/BioGRID) [PMID 32296183]; FAM161B (IntAct/BioGRID) [PMID 32296183]; HNF4A (BIND) [PMID 14988562]; HSPB1 (IntAct/BioGRID) [PMID 25277244]; IKBKB (BioGRID) [PMID 20925653]; ITGB4 (IntAct/BioGRID) [PMID 26496610]; KIAA0753 (IntAct/BioGRID) [PMID 26496610]; LGMN (IntAct/BioGRID) [PMID 26496610]; MOAP1 (IntAct/BioGRID) [PMID 32296183]; MTNR1A (IntAct/BioGRID) [PMID 26514267]; MYBL2 (IntAct/BioGRID) [PMID 26496610].
PPP2R3C interacts with NCBP2AS2 (IntAct/BioGRID) [PMID 26496610]; NR3C1 (BioGRID) [PMID 31182584]; OFD1 (IntAct/BioGRID) [PMID 26496610]; PCM1 (IntAct/BioGRID) [PMID 26496610]; PIP (BioGRID) [PMID 33961781]; POLR1C (IntAct/BioGRID) [PMID 25416956]; PPP2CA (BioGRID) [PMID 35271311]; PPP2CB (IntAct/BioGRID) [PMID 26186194, 28514442, 33961781]; PPP2R1A (IntAct/BioGRID) [PMID 26496610, 33961781]; PRKN (BioGRID) [PMID 35256949]; PRPF31 (IntAct/BioGRID) [PMID 32296183]; RABL2B (BioGRID) [PMID 33961781]; RET (BioGRID) [PMID 26496610]; RITA1 (BioGRID) [PMID 33961781]; RTN3 (IntAct/BioGRID) [PMID 25416956]; SMG9 (IntAct/BioGRID) [PMID 32296183]; TOP3B (BioGRID) [PMID 35748872]; TRIM14 (BioGRID) [PMID 29053956]; VPS50 (BioGRID) [PMID 26496610].
PPP2R3C is in a complex with ABCB1 (CORUM) [PMID 24333728]; TFPI2 (CORUM) [PMID 24333728].